# Apbb1 (amyloid beta precursor protein binding family B member 1)

Organism: Mus musculus
Source: TFLink, small-scale evidence

Targets (2):
- Notch1 (notch 1): inferred by curator [TRRUST]; PMID 22199353, 29087512
- Lrp1 (low density lipoprotein receptor-related protein 1): inferred by curator [TRRUST]; PMID 17920016, 29087512
